GO term: symbiont entry into host cell
Species: Escherichia coli K-12
Database: Gene Ontology annotations
Description: The process by which a symbiont breaches the plasma membrane or cell envelope and enters the host cell. The process ends when the symbiont or its genome is released into the host cell.
Identifier: GO:0046718
Parent terms: is a symbiont entry into host; part of viral life cycle
Aspect: biological process
Evidence codes: IDA direct assay; IEA electronic annotation; IMP mutant phenotype

Genes annotated directly (5):
- lamB (maltose outer membrane channel/phage lambda receptor protein): involved in, IEA
- ompA (outer membrane protein A): involved in, IMP PMID:367782
- ompC (outer membrane porin C): involved in, IEA
- tolA (Tol-Pal system protein TolA): acts upstream of or within, IDA PMID:10404600; IMP PMID:9335297
- tsx (nucleoside-specific channel-forming protein Tsx): acts upstream of or within, IMP PMID:791677
